GO term: gamma-tubulin binding
Species: Bos taurus
Database: Gene Ontology annotations
Description: Binding to the microtubule constituent protein gamma-tubulin.
Identifier: GO:0043015
Synonyms: gamma tubulin binding
Parent terms: is a tubulin binding
Aspect: molecular function
Evidence codes: IBA biological aspect of ancestor; IEA electronic annotation; ISS sequence or structural similarity

Genes annotated directly (6):
- B9D2 (B9 domain containing 2): enables, ISS
- BLOC1S2 (biogenesis of lysosomal organelles complex 1 subunit 2): enables, IBA; IEA
- NEDD1 (NEDD1 gamma-tubulin ring complex targeting factor): enables, IBA
- PAK1 (p21 (RAC1) activated kinase 1): enables, ISS
- RAD51D (RAD51 paralog D): enables, ISS
- TUBGCP3 (tubulin gamma complex component 3): enables, IEA; IBA

Genes annotated directly: enables, IEA (12):
FEZ1, GIT1, TUBGCP4, CEP57, BRCA2, CEP70, CEP57L1, TUBGCP2, TUBGCP5, DIXDC1, NDRG1, TUBGCP6
